Structure: ethmoid bone primordium
Species: Mus musculus
Database: Alliance of Genome Resources curated wild-type expression
Identifier: EMAPA:18023
Parent terms: is a cranium bone primordium; part of viscerocranium
Aspect: anatomical structure

Genes expressed here (11):
- Atp6v1b1 (ATPase, H+ transporting, lysosomal V1 subunit B1): (TS23, RNA in situ) PMID:21267068
- Ccn1 (cellular communication network factor 1): (TS23, RNA in situ) PMID:1419914
- Cyp3a11 (cytochrome P450, family 3, subfamily a, polypeptide 11): (TS23, RNA in situ) PMID:21267068
- Fap (fibroblast activation protein): (TS23, RNA in situ) PMID:21267068
- Fkbp3 (FK506 binding protein 3): (TS23, RNA in situ) PMID:15908283
- Gdnf (glial cell line derived neurotrophic factor): (TS22, RNA in situ) PMID:8808409
- Nat10 (N-acetyltransferase 10): (TS23, RNA in situ) PMID:21267068
- Rarg (retinoic acid receptor, gamma): (TS23, RNA in situ) PMID:9240560
- Tgfbi (transforming growth factor, beta induced): (TS21, RNA in situ) PMID:10913330
- Vasn (vasorin): (TS23, RNA in situ) PMID:21267068
- Wrnip1 (Werner helicase interacting protein 1): (TS23, RNA in situ) PMID:21267068
